Organism: Rattus norvegicus
Source: Rat Genome Database disease ontology annotations
Evidence codes: ISO sequence orthology

Genes annotated directly (1):
- Kiz (kizuna centrosomal protein): ISO from OMIM; ISO from ClinVar PMID:24680887

Disease: retinitis pigmentosa 69
A retinitis pigmentosa that has material basis in mutation in the KIZ gene on chromosome 20p11.
Identifier: DOID:0110410
Synonyms: KIZ-related condition; KIZ-RELATED DISORDERS; KIZ-RELATED RETINOPATHY; RP69
Parent terms: is a autosomal recessive disease; is a retinitis pigmentosa
